Organism: Homo sapiens
Source: Human Phenotype Ontology gene annotations

Genes with this phenotype in their diseases (18):
- AGGF1 (angiogenic factor with G-patch and FHA domains 1): Capillary-lymphatic-venous malformation with segmental distribution (ORPHA:90308, occasional)
- ANK1 (ankyrin 1): Hereditary spherocytosis (ORPHA:822, frequent)
- DLD (dihydrolipoamide dehydrogenase): Pyruvate dehydrogenase E3 deficiency (ORPHA:2394, frequent)
- EPB42 (erythrocyte membrane protein band 4.2): Hereditary spherocytosis (ORPHA:822, frequent)
- F5 (coagulation factor V): thrombophilia due to activated protein C resistance (OMIM:188055)
- F9 (coagulation factor IX): X-linked thrombophilia due to factor IX defect (OMIM:300807)
- GATA2 (GATA binding protein 2): GATA2 deficiency spectrum (ORPHA:228423, frequent)
- HBB (hemoglobin subunit beta): Beta-thalassemia intermedia (ORPHA:231222, frequent)
- HRG (histidine rich glycoprotein): hereditary thrombophilia due to congenital histidine-rich (poly-L) glycoprotein deficiency (OMIM:613116)
- MYD88 (MYD88 innate immune signal transduction adaptor): Waldenström macroglobulinemia (ORPHA:33226, frequent)
- PIK3CA (phosphatidylinositol-4,5-bisphosphate 3-kinase catalytic subunit alpha): Capillary-lymphatic-venous malformation with segmental distribution (ORPHA:90308, occasional)
- PROC (protein C, inactivator of coagulation factors Va and VIIIa): thrombophilia due to protein C deficiency, autosomal recessive (OMIM:612304); thrombophilia due to protein C deficiency, autosomal dominant (OMIM:176860)
- PROS1 (protein S): thrombophilia due to protein S deficiency, autosomal recessive (OMIM:614514, 1/1); thrombophilia due to protein S deficiency, autosomal dominant (OMIM:612336)
- SLC4A1 (solute carrier family 4 member 1 (Diego blood group)): Hereditary spherocytosis (ORPHA:822, frequent)
- SOX17 (SRY-box transcription factor 17): primary pulmonary hypertension 7 (OMIM:621248, 1/1)
- SPTA1 (spectrin alpha, erythrocytic 1): Hereditary spherocytosis (ORPHA:822, frequent)
- SPTB (spectrin beta, erythrocytic): Hereditary spherocytosis (ORPHA:822, frequent)
- THBD (thrombomodulin): thrombomodulin-related bleeding disorder (OMIM:614486)

Phenotype: Hypercoagulability
An abnormality of coagulation associated with an increased risk of thrombosis.
Identifier: HP:0100724
Synonyms: Blood hyperviscosity; Thrombophilia
Parent terms: is a Abnormality of coagulation
